# MP_ABNORMAL_HEART_POSITION_OR_ORIENTATION

Organism: Mus musculus
Source: MSigDB 2026.2.Mm, Mammalian Phenotype Ontology

the heart is displaced from the normal left-sided position and/or orientation

Members (73):
- 1700093K21Rik
- 4933434E20Rik
- Acvr2b (activin receptor IIB)
- Anks6 (ankyrin repeat and sterile alpha motif domain containing 6)
- Atmin (ATM interactor)
- B9d1 (B9 protein domain 1)
- B9d2 (B9 protein domain 2)
- Bicc1 (BicC family RNA binding protein 1)
- Bmp2 (bone morphogenetic protein 2)
- Cc2d2a (coiled-coil and C2 domain containing 2A)
- Ccdc39 (coiled-coil domain containing 39)
- Cers1 (ceramide synthase 1)
- Cfap45 (cilia and flagella associated protein 45)
- Cfc1 (cryptic, EGF-CFC family member 1)
- Ciroz (ciliated left-right organizer protein containing ZP-N domains)
- Cited2 (Cbp/p300-interacting transactivator, with Glu/Asp-rich carboxy-terminal domain, 2)
- Cplane2 (ciliogenesis and planar polarity effector 2)
- Daw1 (dynein assembly factor with WDR repeat domains 1)
- Dnaaf11 (dynein axonemal assembly factor 11)
- Dnaaf2 (dynein, axonemal assembly factor 2)
- Dnaaf3 (dynein, axonemal assembly factor 3)
- Dnaaf4 (dynein axonemal assembly factor 4)
- Dnah11 (dynein, axonemal, heavy chain 11)
- Dnah5 (dynein, axonemal, heavy chain 5)
- Dnai1 (dynein axonemal intermediate chain 1)
- Drc1 (dynein regulatory complex subunit 1)
- Dynll1 (dynein light chain LC8-type 1)
- Enkur (enkurin, TRPC channel interacting protein)
- Fgf10 (fibroblast growth factor 10)
- Foxh1 (forkhead box H1)
- Foxj1 (forkhead box J1)
- Foxp4 (forkhead box P4)
- Gas2l2 (growth arrest-specific 2 like 2)
- Hoxb4 (homeobox B4)
- Invs (inversin)
- Kif7 (kinesin family member 7)
- Lama5 (laminin, alpha 5)
- Lefty1 (left right determination factor 1)
- Lefty2 (left-right determination factor 2)
- Lrrc56 (leucine rich repeat containing 56)
- Mab21l2 (mab-21-like 2)
- Megf8 (multiple EGF-like-domains 8)
- Mgrn1 (mahogunin, ring finger 1)
- Mks1 (MKS transition zone complex subunit 1)
- Mosmo (modulator of smoothened)
- Myh10 (myosin, heavy polypeptide 10, non-muscle)
- Nat8f5 (N-acetyltransferase 8 (GCN5-related) family member 5)
- Nkx2-5 (NK2 homeobox 5)
- Nodal (nodal growth differentiation factor)
- Odad2 (outer dynein arm docking complex subunit 2)
- Odad3 (outer dynein arm docking complex subunit 3)
- Odad4 (outer dynein arm complex subunit 4)
- Otub1 (OTU domain, ubiquitin aldehyde binding 1)
- Pcsk5 (proprotein convertase subtilisin/kexin type 5)
- Pcsk6 (proprotein convertase subtilisin/kexin type 6)
- Pdlim3 (PDZ and LIM domain 3)
- Pierce1 (piercer of microtubule wall 1)
- Pitx2 (paired-like homeodomain transcription factor 2)
- Pkd1l1 (polycystic kidney disease 1 like 1)
- Pkd2 (polycystin 2, transient receptor potential cation channel)
- Psme4 (proteasome (prosome, macropain) activator subunit 4)
- Rfx3 (regulatory factor X, 3 (influences HLA class II expression))
- Rpgrip1l (Rpgrip1-like)
- Sh3pxd2a (SH3 and PX domains 2A)
- Slit3 (slit guidance ligand 3)
- Smg9 (SMG9 nonsense mediated mRNA decay factor)
- Sos1 (SOS Ras/Rac guanine nucleotide exchange factor 1)
- Tbc1d32 (TBC1 domain family, member 32)
- Tll1 (tolloid-like)
- Trp53bp2 (transformation related protein 53 binding protein 2)
- Vcl (vinculin)
- Zic2 (zinc finger protein of the cerebellum 2)
- Zic3 (zinc finger protein of the cerebellum 3)

Exact source: MP:0006065
